Organism: Homo sapiens
Source: CellMarker 2.0
Tissue: Fetal liver
Condition: normal

Marker genes (2):
- HBE1 (hemoglobin subunit epsilon 1): experiment (PMID 32690901)
- GYPA (glycophorin A (MNS blood group)): experiment (PMID 32690901)

Cell type: Primitive erythrocyte, Fetal liver
Cell Ontology: CL:0002355
Papers: Comparative analysis of cell lineage differentiation during hepatogenesis in humans and mice at the single-cell transcriptome level. Cell research 2020 (PMID 32690901)
